Organism: Caenorhabditis elegans
Source: Alliance of Genome Resources disease annotations
Evidence codes: IEA electronic annotation

Associated genes (1):
- nekl-1 (non-specific serine/threonine protein kinase): implicated via orthology, IEA based on NEK8 (Hsa), Nek8 (Rno)

Disease: nephronophthisis 9
A nephronophthisis that has material basis in homozygous mutation in the NEK8 gene on chromosome 17q11.
Identifier: DOID:0111120
Synonyms: NPHP9
Parent terms: is a nephronophthisis
